Peters anomaly
Rattus norvegicus, Rat Genome Database disease ontology annotations

A corneal disease characterized by a central corneal leukoma and absence of the posterior corneal stroma and Descemet membrane that has material basis in mutation in the PAX6 gene on chromosome 11p13, the PITX2 gene on chromosome 4q25, the CYP1B1 gene on chromosome 2p22.2, or the FOXC1 gene on chromosome 6p25.3.

Identifier: DOID:0060673
Parent terms: is a anterior segment dysgenesis 5; is a Corneal Opacity
Child terms with annotated genes: Peters plus syndrome (1)
Evidence codes: ISO sequence orthology; ISS sequence or structural similarity

Genes annotated directly (15):
- Dab1 (DAB adaptor protein 1): ISO from ClinVar PMID:26893459
- Cyp1b1 (cytochrome P450, family 1, subfamily b, polypeptide 1): ISO from ClinVar PMID:10655546; ISO PMID:15621878
- Rarg (retinoic acid receptor, gamma): ISO from ClinVar PMID:26893459
- Pitrm1 (pitrilysin metallopeptidase 1): ISO from ClinVar PMID:25741868
- Bcor (BCL6 co-repressor): ISO from ClinVar
- Fat1 (FAT atypical cadherin 1): ISO from ClinVar PMID:26893459
- Caprin2 (caprin family member 2): ISS from MouseDO
- Bmp4 (bone morphogenetic protein 4): ISO from ClinVar PMID:25741868
- Prpf8 (pre-mRNA processing factor 8): ISO from ClinVar PMID:26893459
- Col4a1 (collagen type IV alpha 1 chain): ISO from ClinVar PMID:17078022
- Ephb2 (Eph receptor B2): ISO from ClinVar PMID:26893459
- Pax6 (paired box 6): ISO from CTD; ISO from ClinVar PMID:10234503; ISO PMID:19345209; 1 more
- Arhgap35 (Rho GTPase activating protein 35): ISO from ClinVar PMID:25741868
- Fat4 (FAT atypical cadherin 4): ISO from ClinVar PMID:26893459
- Pitx2 (paired-like homeodomain 2): ISO from ClinVar PMID:15378534

Further genes annotated to more specific terms (1):
B3glct
